# nitrendipine CTD 00006401

Organism: Homo sapiens
Source: Enrichr library DSigDB
Set type: genes related to a drug: targets, kinase assay hits, perturbation signatures and literature links
Resource: http://tanlab.ucdenver.edu/DSigDB/DSigDBv1.0/

Genes (12):
- NR3C1 (nuclear receptor subfamily 3 group C member 1)
- AR (androgen receptor)
- AGTR1 (angiotensin II receptor type 1)
- CYP3A4 (cytochrome P450 family 3 subfamily A member 4)
- TDP1 (tyrosyl-DNA phosphodiesterase 1)
- PRKN (parkin RBR E3 ubiquitin protein ligase)
- GPR55 (G protein-coupled receptor 55)
- ABCB11 (ATP binding cassette subfamily B member 11)
- NR1H4 (nuclear receptor subfamily 1 group H member 4)
- REN (renin)
- GSTP1 (glutathione S-transferase pi 1)
- GAST (gastrin)
